# Fanconi anemia complementation group U

Organism: Xenopus laevis
Source: Alliance of Genome Resources disease annotations
Evidence codes: IEA electronic annotation

A Fanconi anemia that has material basis in homozygous mutation in the XRCC2 gene on chromosome 7q36.

Associated genes (1):
- xrcc2.S (DNA repair protein XRCC2-like S homeolog): implicated via orthology, IEA based on XRCC2 (Hsa)

Identifier: DOID:0111085
Synonyms: Fanconi anemia of complementation group U; FANCU
Parent terms: is a autosomal recessive disease; is a Fanconi anemia
